Set: p50p50
Species: Homo sapiens
Database: Harmonizome dataset GeneRIF Biological Term Annotations
Set type: biological term
Association: gene-biological term associations from literature-supported statements describing functions of genes
Measurement: association by literature curation

Genes (7):
AGT, MMP1, NFKB1, PRKACA, RELA, RELB, TNF
